# Rora

Organism: Mus musculus
Source: miEAA, miRTarBase mature

microRNAs (2):
mmu-miR-155-5p, mmu-miR-17-5p
